Organism: Homo sapiens
Source: Probes & Drugs

Targets (9):
- ALDH1A1 (aldehyde dehydrogenase 1 family member A1): biochemical pActivity 4.65
- NFKB1 (nuclear factor kappa B subunit 1): biochemical pActivity 5.08
- NFKB2 (nuclear factor kappa B subunit 2): biochemical pActivity 5.08
- NPC1 (NPC intracellular cholesterol transporter 1): biochemical pActivity 5.6
- RAB9A (RAB9A, member RAS oncogene family): biochemical pActivity 6.05
- RELA (RELA proto-oncogene, NF-kB subunit): biochemical pActivity 5.08
- SMN1 (survival of motor neuron 1, telomeric): biochemical pActivity 4.8
- TDP1 (tyrosyl-DNA phosphodiesterase 1): biochemical pActivity 4.3
- TSHR (thyroid stimulating hormone receptor): biochemical pActivity 4.6

Compound: PD243632
